Organism: Mus musculus
Source: MSigDB 2026.2.Mm, GO biological process

Members (5):
- Dicer1 (dicer 1, ribonuclease type III)
- Igf1 (insulin-like growth factor 1)
- Esrrb (estrogen related receptor, beta)
- Acvr1c (activin A receptor, type IC)
- Zpr1 (ZPR1 zinc finger)

Gene list: GOBP_TROPHECTODERMAL_CELL_PROLIFERATION
trophectodermal cell proliferation
Exact source: GO:0001834
